Organism: Saccharomyces cerevisiae S288C
Source: Saccharomyces Genome Database phenotype annotations

Genes whose perturbation gives this phenotype (46):
- ACE2 (DNA-binding transcription factor ACE2): null, systematic mutation set PMID:16911514
- ATG22 (Atg22p): null, systematic mutation set PMID:16911514
- ATP4 (F1F0 ATP synthase subunit 4): null, systematic mutation set PMID:16911514
- CTS1 (chitinase): null, systematic mutation set PMID:16911514
- DSE1 (Dse1p): null, systematic mutation set PMID:16911514
- DSE2 (Dse2p): null, systematic mutation set PMID:16911514
- EAF1 (Eaf1p): null, systematic mutation set PMID:16911514
- EAF3 (Eaf3p): null, systematic mutation set PMID:16911514
- EAF5 (Eaf5p): null, systematic mutation set PMID:16911514
- EAF6 (Eaf6p): null, systematic mutation set PMID:16911514
- EGT2 (Egt2p): null, systematic mutation set PMID:16911514
- EMP24 (Emp24p): null, systematic mutation set PMID:16911514
- ERV25 (Erv25p): null, systematic mutation set PMID:16911514
- HOC1 (alpha-1,6-mannosyltransferase): null, systematic mutation set PMID:16911514
- HSE1 (ESCRT-0 subunit protein HSE1): null, systematic mutation set PMID:16911514
- IRC8 (Irc8p): null, systematic mutation set PMID:16911514
- LRG1 (GTPase-activating protein LRG1): null, systematic mutation set PMID:16911514
- MIY2 (ubiquitinyl hydrolase 1): null, systematic mutation set PMID:16911514
- MVB12 (ubiquitin-binding ESCRT-I subunit protein MVB12): null, systematic mutation set PMID:16911514
- OPI7 (Dubious open reading frame; unlikely to encode a functional protein, based on available experimental and comparative sequence data; partially overlaps verified gene VID21/YDR359C): null, systematic mutation set PMID:16911514
- RIM13 (Rim13p): null, systematic mutation set PMID:16911514
- RPL38 (60S ribosomal protein eL38 RPL38): null, systematic mutation set PMID:16911514
- RPL6A (60S ribosomal protein eL6 RPL6A): null, systematic mutation set PMID:16911514
- RSF2 (Rsf2p): null, systematic mutation set PMID:16911514
- SCS2 (phosphatidylinositol-binding protein SCS2): null, systematic mutation set PMID:16911514
- SCW11 (putative glucan endo-1,3-beta-D-glucosidase): null, systematic mutation set PMID:16911514
- SED1 (Sed1p): null, systematic mutation set PMID:16911514
- SGF11 (SAGA histone acetyltransferase complex subunit SGF11): null, systematic mutation set PMID:16911514
- SHS1 (septin SHS1): null, systematic mutation set PMID:16911514
- SIP5 (Sip5p): null, systematic mutation set PMID:16911514
- SNA3 (Sna3p): null, systematic mutation set PMID:16911514
- SRN2 (ESCRT-I subunit protein SRN2): null, systematic mutation set PMID:16911514
- SUN4 (putative glucosidase SUN4): null, systematic mutation set PMID:16911514
- SVF1 (Svf1p): null, systematic mutation set PMID:16911514
- SYN8 (syntaxin): null, systematic mutation set PMID:16911514
- TMN3 (Tmn3p): null, systematic mutation set PMID:16911514
- TOS6 (Tos6p): null, systematic mutation set PMID:16911514
- UBC13 (E2 ubiquitin-conjugating protein UBC13): null, systematic mutation set PMID:16911514
- UBX2 (Ubx2p): null, systematic mutation set PMID:16911514
- VPS73 (putative sugar transporter): null, systematic mutation set PMID:16911514
- VTC3 (vacuolar transporter chaperone): null, systematic mutation set PMID:16911514
- YAF9 (YEATS domain-containing protein YAF9): null, systematic mutation set PMID:16911514
- YGL177W: null, systematic mutation set PMID:16911514
- YLR111W (uncharacterized protein): null, systematic mutation set PMID:16911514
- YMR294W-A: null, systematic mutation set PMID:16911514
- YPK1 (serine/threonine protein kinase YPK1): null, systematic mutation set PMID:16911514

Phenotype: resistance to chemicals: increased ((S)-lactic acid, pH2.7))
Parent terms: is a resistance to chemicals: increased
